Compound: GNF-PF-3996
Species: Homo sapiens
Database: DGIdb

Targets (14):
- BAZ2B (bromodomain adjacent to zinc finger domain 2B): DTC
- EHMT2 (euchromatic histone lysine methyltransferase 2): DTC
- FEN1 (flap structure-specific endonuclease 1): DTC
- GLP1R (glucagon like peptide 1 receptor): DTC
- HTT (huntingtin): DTC
- IDH1 (isocitrate dehydrogenase (NADP(+)) 1): DTC
- MAPT (microtubule associated protein tau): DTC
- NFE2L2 (NFE2 like bZIP transcription factor 2): DTC
- NPSR1 (neuropeptide S receptor 1): DTC
- PKM (pyruvate kinase M1/2): DTC
- POLB (DNA polymerase beta): DTC
- RACGAP1 (Rac GTPase activating protein 1): DTC
- WRN (WRN RecQ like helicase): DTC
- XBP1 (X-box binding protein 1): DTC
